# regulation of branching involved in lung morphogenesis

Organism: Rattus norvegicus
Source: Gene Ontology annotations
Aspect: biological process
Evidence codes: ISO sequence orthology

Any process that modulates the rate, frequency, or extent of the process in which a highly ordered sequence of patterning events generates the branched structures of the lung, consisting of reiterated combinations of bud outgrowth, elongation, and dichotomous subdivision of terminal units.

Genes annotated directly (1):
- Sox9 (SRY-box transcription factor 9): acts upstream of or within, ISO

Further genes annotated to more specific terms (7):
Wnt2, Ctnnb1, Bmp4, Asz1, Wnt2b, Tnf, Pdgfra

Identifier: GO:0061046
Parent terms: is a regulation of morphogenesis of a branching structure; is a regulation of morphogenesis of an epithelium
Regulates: regulates epithelial tube branching involved in lung morphogenesis
Child terms with annotated genes: lung induction (4); positive regulation of branching involved in lung morphogenesis (3); negative regulation of branching involved in lung morphogenesis (1)
